MD-2 related lipid recognition domain containing
Homo sapiens, HGNC gene groups

References: PMID:12076526.

Identifier: HGNC group 2129

Members (4):
- GM2A (ganglioside GM2 activator)
- LY86 (lymphocyte antigen 86)
- LY96 (lymphocyte antigen 96)
- NPC2 (NPC intracellular cholesterol transporter 2)
